Organism: Caenorhabditis elegans
Source: Gene Ontology annotations
Aspect: biological process
Evidence codes: IBA biological aspect of ancestor; IEA electronic annotation

Genes annotated directly (5):
- F08F3.4: involved in, IBA
- R102.4 (Aromatic amino acid beta-eliminating lyase/threonine aldolase domain-containing protein;Beta_elim_lyase domain-containing protein): involved in, IBA
- srdh-1 (L-serine deaminase): involved in, IEA; IBA
- T25B9.1 (Aminotransferase class I/classII large domain-containing protein): involved in, IEA
- Y51H7C.9 (Serine racemase): involved in, IBA

GO term: L-threonine catabolic process
The chemical reactions and pathways resulting in the breakdown of L-threonine.
Identifier: GO:0006567
Synonyms: threonine breakdown; threonine catabolism; threonine degradation
Parent terms: is a L-threonine metabolic process; is a amino acid catabolic process; is a proteinogenic amino acid catabolic process
